Set: Metastatic Carcinoma
Species: Homo sapiens
Database: Enrichr library DisGeNET
Set type: genes associated with a disease
Resource: https://www.disgenet.org

Genes (33):
- AR (androgen receptor)
- ATP2A3 (ATPase sarcoplasmic/endoplasmic reticulum Ca2+ transporting 3)
- BMP5 (bone morphogenetic protein 5)
- BRAF (B-Raf proto-oncogene, serine/threonine kinase)
- BRCA1 (BRCA1 DNA repair associated)
- BRMS1 (BRMS1 transcriptional repressor and anoikis regulator)
- BTG3 (BTG anti-proliferation factor 3)
- CCR6 (C-C motif chemokine receptor 6)
- CDCP1 (CUB domain containing protein 1)
- CDKN2A (cyclin dependent kinase inhibitor 2A)
- CEACAM5 (CEA cell adhesion molecule 5)
- CLU (clusterin)
- CRYAB (crystallin alpha B)
- EGFR (epidermal growth factor receptor)
- ERBB2 (erb-b2 receptor tyrosine kinase 2)
- FCGR3A (Fc gamma receptor IIIa)
- FCGR3B (Fc gamma receptor IIIb)
- GSN (gelsolin)
- IL2 (interleukin 2)
- ING5 (inhibitor of growth family member 5)
- MALAT1 (metastasis associated lung adenocarcinoma transcript 1)
- MIR17 (microRNA 17)
- MIR20A (microRNA 20a)
- PGR (progesterone receptor)
- PLXND1 (plexin D1)
- RAB27A (RAB27A, member RAS oncogene family)
- RXRA (retinoid X receptor alpha)
- SCGB2A2 (secretoglobin family 2A member 2)
- TNFRSF10D (TNF receptor superfamily member 10d)
- TNFSF10 (TNF superfamily member 10)
- TNXB (tenascin XB)
- TP53 (tumor protein p53)
- TPO (thyroid peroxidase)
